GO term: protein folding in endoplasmic reticulum
Species: Drosophila melanogaster
Database: Gene Ontology annotations
Description: A protein folding process that takes place in the endoplasmic reticulum (ER). Secreted, plasma membrane and organelle proteins are folded in the ER, assisted by chaperones and foldases (protein disulphide isomerases), and additional factors required for optimal folding (ATP, Ca2+ and an oxidizing environment to allow disulfide bond formation).
Identifier: GO:0034975
Synonyms: oxidative protein folding; protein folding in ER
Parent terms: is a protein folding
Aspect: biological process
Evidence codes: IBA biological aspect of ancestor; IEA electronic annotation; IGI genetic interaction; IMP mutant phenotype

Genes annotated directly (4):
- Ero1L (Endoplasmic reticulum oxidoreductin-1-like): involved in, IMP (has input N) PMID:18809725; IEA; IBA
- P58IPK (P58IPK): involved in, IBA
- Qsox1 (Quiescin sulfhydryl oxidase 1): involved in, IGI with Ero1L PMID:18809725
- wbl (windbeutel): involved in, IGI with pip PMID:11076773; IBA
